Organism: Mus musculus
Source: UniBind robust binding sites (part 4 of 4)
Method: ChIP-seq peaks with a well-placed motif match, within 1000 bases of a transcription start site; from most of the collection's experiments

Genes with a site, most supported first, continued:
ENSMUSG00000064208, Ptprk, Rnf146, Ncoa7, Tpd52l1, ENSMUSG00000046463, ENSMUSG00000097742, Gm8055, Amd1, Smpd2, Ppil6, Ostm1, ENSMUSG00000111377, 1700027J07Rik, Crybg1, ENSMUSG00000075162, Gm35154, ENSMUSG00000098418, Ascc3, Rfx6, Gm47580, ENSMUSG00000091184, Ppa1, Tysnd1, Neurog3,
Tacr2, Gm48145, Reep3, Gm47516, Cabcoco1, ENSMUSG00000112729, Ank3, Ube2d1, Cisd1, Lrrc75b, Ddt, ENSMUSG00000082619, 2610028H24Rik, Lss, Col18a1, Itgb2, Gm18119, Tspear, Krtap10-20, Krtap10-10, Dnmt3l, Agpat3, Gm47992, Rrp1, ENSMUSG00000112224,
Plpp2, Cdc34, Misp, Abca7, Plk5, Mex3d, Gm49322, ENSMUSG00000083808, Snord37, Smim44, BC025920, Zfp873, Gm47560, Slc41a2, ENSMUSG00000111884, Sycp3, Elk3, Ntn4, Cep83, Cep83os, Kitl, Gm47223, Gm15666, Gm48298, E2f7,
Rpl6l, ENSMUSG00000111968, Kcnc2, ENSMUSG00000112242, Tmbim4, Gns, Rassf3, Avpr1a, Gm30539, Inhbc, Stat6, Ptges3, Baz2a, Cnpy2, Gm29585, Neurod4, Smtn, Mir3060, Tbc1d10a, Gm11032, Gm11961, Ankrd48, Polm, ENSMUSG00000086839, Purb,
Gm24313, Zpbp, 4930512M02Rik, Ddc, ENSMUSG00000083925, ENSMUSG00000083752, Sertad2, Gm12043, Zrsr1, Pus10, Pex13, Efemp1, Gm12094, ENSMUSG00000082078, Stc2, Fbxw11, Tlx3, Gm12116, Mat2b, Slu7, ENSMUSG00000081251, Gm12165, Gfpt2, Mgat4b, Gm26542,
Zfp354b, Ube2b, Gm12204, Il13, Acsl6, Fnip1, ENSMUSG00000044751, Cnot8, Prss38, Gm15755, Gm12262, Mprip, Pld6, Rasd1, Llgl1, Map2k3, Map2k3os, Kcnj12, Mapk7, Sack1g, ENSMUSG00000087120, Zfp286, Trim16, Fbxw10, Shisa6,
Tmem220, ENSMUSG00000089599, Gucy2e, Dnah2, Sox15, Senp3, Tnfsf13os, Tnk1, Kctd11, Bcl6b, Gltpd2, Aspa, Gm49340, Spata22, Or3a10, Mir22hg, Slc43a2, ENSMUSG00000085088, Slc13a2, Slc46a1, Nos2, Utp6, Asic2, Tmem132e, Rffl,
Ap2b1, Rasl10b, Ddx52, Lhx1, Ca4, ENSMUSG00000088184, ENSMUSG00000098925, ENSMUSG00000105115, Mtmr4, Gm11505, Dynll2, Akap1, Elobl, Tom1l1, Nme2, Lrrc59, Cdc34b, Ppp1r9b, Itga3, Gm11514, Fam117a, Gm11521, ENSMUSG00000085578, 4833417C18Rik, Ube2z,
Hoxb6, Hoxb1, Snx11, ENSMUSG00000081249, Arhgap23, Epop, Cacnb1, Gm11629, Rpl19, Gm11632, Stard3, 1700003D09Rik, Nr1d1, Cdc6, Top2a, Krt40, ENSMUSG00000065007, Acly, Gm53036, Hcrt, Gm28156, Mpp2, Nags, ENSMUSG00000087339, Fam171a2,
Eftud2, Dnaaf19, 2410004I01Rik, ENSMUSG00000078635, ENSMUSG00000082706, Gm11624, ENSMUSG00000081965, Marchf10, Tex2, Pitpnc1, Gm11716, Cacng1, ENSMUSG00000087393, Kcnj2, Gm11736, Grin2c, Slc25a19, Trim65, Foxj1, Rps11-ps2, Snhg16, Mgat5b, Snhg20, Gaa, Aatk,
Fscn2, Alyref, Anapc11, Gps1, Rfng, Ccdc57, Gm11791, Ogfod3, Hexd, Wdr45b, Zfp750, Metrnl, ENSMUSG00000112105, Dtnb, Dnmt3aos, Adcy3, Wdcp, Matn3, Gm48790, Trib2, ENSMUSG00000097580, Greb1, Slc66a3, Hpcal1, Gm49330,
Gm48398, ENSMUSG00000113570, 1700030C10Rik, Gm48037, Mir6937, Gm20208, Cbll1, Bcap29, Pik3cg, Gm48613, Etv1, Arl4a, Arl4aos, Scin, Gm33680, Sptssa, Pax9, ENSMUSG00000089894, Ttc6, Gm5786, Mis18bp1, Dnaaf2, 9330151L19Rik, Gm49383, ENSMUSG00000099250,
ENSMUSG00000105145, ENSMUSG00000105398, Arf6, ENSMUSG00000052673, Trim9, ENSMUSG00000112945, Tmx1, Gm47290, Gm48866, Dhrs7, Six1, Gm33929, Cdc50b, Snapc1, Rhoj, ENSMUSG00000073000, Sptb, Pals1, Atp6v1d, Eif2s1, Gm47752, Actn1, Gm47766, Galnt16, ENSMUSG00000097801,
ENSMUSG00000044062, Plekhd1, Gm26796, Sipa1l1, Gm48242, Mideas, ENSMUSG00000113052, Abcd4, ENSMUSG00000113249, Noxred1, 4930559C10Rik, ENSMUSG00000112590, ENSMUSG00000112004, Zc3h14, Gm47116, Foxn3, Calm1, Rps6ka5, Rin3, Tunar, Ak7, Mir431, ENSMUSG00000089517, Mir329, Gm34785,
Dio3, ENSMUSG00000113361, 1700001K19Rik, Rcor1, Lbhd2, Exoc3l4, Trmt61a, ENSMUSG00000113830, Ighv6-4, ENSMUSG00000076731, Cdca7l, Dnah11, Gm35413, Gm48238, Gm48262, Idi1, Gm48574, Lgals8, Gng4, Gm48776, Gm7614, H2bc13, H4c17, Zfp184, Gm11280,
Gm11292, Zfp322a, ENSMUSG00000113440, H3c7, H1f3, H2bc3, H2ac5-ps, ENSMUSG00000106595, Gmnn, Dcdc2a, ENSMUSG00000082861, Wrnip1, D930007J09Rik, Gm48706, Gm47731, Gm47732, Slc35b3, ENSMUSG00000096932, ENSMUSG00000114491, Gm47039, Gm9979, Cd83, Dtnbp1, Gm58342, E030046B03Rik,
Gm5790, A930002C04Rik, Rnf144b, ENSMUSG00000095214, Rpl17-ps6, Wnk2, Nxnl2, Ror2, Simc1, 4833439L19Rik, Mxd3, Dok3, Gm47071, Klhl3, Ntrk2, ENSMUSG00000021557, ENSMUSG00000114526, Spata31d1e, Gm3604, ENSMUSG00000095876, Gm48795, Fancc, Gm16134, Habp4, Gm10775,
Zfp729b, Srd5a1, Nsun2, Gm10263, Lpcat1, Tppp, Gm15912, Zfp72, ENSMUSG00000112964, Gpr150, Mctp1, Adgrv1, Gm36991, Rps18-ps6, Ankra2, Utp15, Gm37425, Fcho2, Gm807, Map1b, Gm26559, Cd180, Htr1a, Dimt1, Kif2a,
ENSMUSG00000093334, Mir1904, Gm15287, Gm48876, Cspg4b, ENSMUSG00000114962, Pelo, Gm10734, Gm48265, ENSMUSG00000114375, Cfap20dc, 4930455B14Rik, Kcnk5, Nudt13, Comtd1, A430057M04Rik, ENSMUSG00000104183, Gm34059, Arhgef3, Wnt5a, Gm48004, Gm18760, ENSMUSG00000115311, Sh3bp5, Ccser2,
Txndc16, Gpr137c, Gm15217, Gm48958, Ktn1, Tep1, Gm26782, Gm49342, Pnp, ENSMUSG00000115312, ENSMUSG00000115827, Or4e2, Traj25, Traj24, Traj23, Haus4, Mir686, Bcl2l2, Gm20521, Efs, ENSMUSG00000100162, Jph4, Tm9sf1, Gm49747, Tinf2,
Gm49067, Ltb4r2, Nfatc4, Sdr39u1, Gjb2, Ift88, Ska3, Mrpl57, Kpna3, Defb30, Rp1l1, Fbxo16, Nuggc, Adam2, Pnma2, Nefl, R3hcc1, Tnfrsf10b, Gm4278, Zc3h13, Gm49200, Rps2-ps6, Gm48954, Gm48943, Dach1,
Uchl3, ENSMUSG00000088971, Cln5, Ndfip2, Gm6145, Spry2, Slitrk5, Tgds, 1700044C05Rik, Hs6st3, ENSMUSG00000084476, Tmtc4, Ccdc152, Gm16077, Card6, Gm7666, Gm2245, Nup155, 1700047G03Rik, ENSMUSG00000107344, Ank, Ropn1l, Gm49208, Marchf6, Kcns2,
Osr2, ENSMUSG00000115144, Fbxo43, ENSMUSG00000080408, ENSMUSG00000084316, ENSMUSG00000086125, Gm49397, Klf10, Gm49090, ENSMUSG00000115587, Gm33251, Abra, Gm26684, Gm36677, ENSMUSG00000093849, Lratd2, ENSMUSG00000097493, Efr3a, Gm20405, Ago2, Adgrb1, ENSMUSG00000093340, Mroh6, Ccdc166, Plec,
Cpsf1, Apol7a, Cacng2, ENSMUSG00000092375, Card10, Gm7318, Micall1, Cby1, Fam227a, Tomm22, Nptxr, Gm49406, ENSMUSG00000092325, Gm5805, Septin3, Lncppara, Gtse1, Zdhhc25, Plxnb2, Prickle1, Scaf11, Amigo2, Rnd1, Ddn, ENSMUSG00000097414,
Gm49449, Tuba1c, Kcnh3, Gm49483, ENSMUSG00000090062, Gm49499, Krt74, Krt4, Krt18, Gm49473, Hoxc10, Nckap1l, ENSMUSG00000095047, Gm49509, Zfp174, Tmem114, Gm25805, Gm49455, Tekt5, Gm26822, Litaf, ENSMUSG00000080790, Gm15897, Mrtfb, Mir365-1,
Clxn, Mzt2, Fgd4, Rpl31-ps12, Gm49644, Rimbp3, Lztr1, ENSMUSG00000116936, Slc25a1, Tango2, Tbx1, 4930588K23Rik, Rps2-ps7, Gm43388, Camk2n2, Polr2h, Tmem41a, Etv5, Bcl6, Gm37419, Gm26569, AV205837, Bdh1, Gm15743, Ncbp2,
Ncbp2as2, ENSMUSG00000081404, Gm49733, Rubcn, Fyttd1, Zfp148, 1700007L15Rik, Itgb5, Adcy5, Sec22a, Sema5b, Hspbap1, Gm6815, Gm49600, Stxbp5l, Fstl1, Spice1, Slc9c1, Gm6903, Nxpe3, Cmss1, Gm49576, Cpox, Cldnd1, Arl6,
4930547E14Rik, Robo2, Rbm11, Gm45029, Gm49589, Cxadr, Btg3, 4930478L05Rik, ENSMUSG00000115469, App, Gm49704, Gm49707, Hunk, Paxbp1, 4931406G06Rik, Tmem50b, Donson, Gm10785, ENSMUSG00000116964, ENSMUSG00000097768, Chaf1b, Gm48978, Hlcs, Kcnj6, ENSMUSG00000116838,
Tiam2, Gm2808, Rsph3b, Gm49719, Gm33086, Rsph3a, Gm1604a, T, Gm34684, Airn, Tcte2, Afdn, Gm49936, Pdcd2, Zfp995, Zfp943, Zfp942, Zfp40, 6330415G19Rik, Zfp213, Zfp13, Mmp25, Tedc2, Pgp, Mlst8,
Mapk8ip3, Telo2, Gm50026, Antkmt, Rab11fip3, ENSMUSG00000117622, Ergic1, Cuta, Mir7217, Gm49795, Gm49794, Grm4, ENSMUSG00000085521, Gm50238, Fance, ENSMUSG00000097714, 1700030A11Rik, Kctd20, ENSMUSG00000117080, Mtch1, Pim1, Cmtr1, Mdga1, Dnah8, Gm50252,
ENSMUSG00000013562, Rps2-ps8, Sik1, A530088E08Rik, ENSMUSG00000117392, Or10h28, H2-Oa, H2-DMb2, Tap1, Tap2, Gm20496, Ppt2, Gm20460, 1110038B12Rik, Gm25744, H2-Q2, H2-Q10, 2300002M23Rik, ENSMUSG00000087443, ENSMUSG00000098716, Dhx16, Mir1894, H2-T3, Gm20546, Gm4252,
Gm20523, Gm25973, Rnf39, H2-M6-ps, ENSMUSG00000088819, Or2i1, Tdrd6, Gm9104, ENSMUSG00000117287, Gtpbp2, Rrp36, Mea1, Klhdc3, Cnpy3, ENSMUSG00000096361, Foxp4, Rftn1, ENSMUSG00000117009, St6gal2, Zfp119b, Yju2, Gm16712, Mllt1, Clpp, Gm18736,
Dlgap1, Gm20703, Gm41611, Myl12a, Emilin2, Gm22858, E330032C10Rik, Slc30a6, Nlrc4, Cdc42ep3, Gm17315, ENSMUSG00000071040, ENSMUSG00000117611, Zfp36l2, Lrpprc, ENSMUSG00000098775, Six3os1, ENSMUSG00000098920, Rhoq, Epcam, Gm50041, Fbxo11, Foxn2, ENSMUSG00000073367, Crem,
Snrpd1, Npc1, Ankrd29, Impact, Zfp521, Psma8, Gm50084, Dsg1a, B4galt6, Klhl14, 4930426D05Rik, ENSMUSG00000084537, ENSMUSG00000114306, Proc, ENSMUSG00000097363, Reep5, Fam13b, Egr1, Mzb1, Gm41693, Ankhd1, Gm38097, Pcdhb11, Fgf1, Arhgap26,
Gm15334, Kctd16, ENSMUSG00000117926, Stk32a, ENSMUSG00000117411, Gm6883, Gm50223, Tnfaip8, Cep120, ENSMUSG00000086607, Fbn2, Rps2-ps10, Il17b, ENSMUSG00000102778, Piezo2, Gm50109, Gm50247, Sec11c, Rax, Gm50157, Gnal, Mppe1, Afg3l2, Gm50215, Gm50262,
Smad4, ENSMUSG00000076229, ENSMUSG00000117754, Gm26202, Ctif, Zbtb7c, Hdhd2, Ark2n, ENSMUSG00000056682, Gm7447, ENSMUSG00000118373, Hsbp1l1, Ctdp1, Gm50209, Gm41790, Nfatc1, Zfp236, ENSMUSG00000118012, Gm50413, Cyb5a, Dok6, Chka, ENSMUSG00000082848, Gm50327, Gm50230,
Ankrd13d, Brms1, Sipa1, Pola2, Majin, Cdc42bpg, Men1, Nrxn2, ENSMUSG00000052188, Esrra, Naa40, Rcor2, ENSMUSG00000099923, ENSMUSG00000024761, Slc22a6, Snord22, Hnrnpul2, Ttc9c, Dagla, A430093F15Rik, Gm8369, Dtx4, Vps13a, ENSMUSG00000046388, Carnmt1,
Gda, C330002G04Rik, Gm41821, Apba1, Pgm5, Dmrt1, Vldlr, Slc1a1, Asah2, Atad1, ENSMUSG00000084512, Lipo1, Mir1950, Gm50112, Gm8663, Gm46644, ENSMUSG00000117958, Scd1, Pax2, Sema4g, ENSMUSG00000100417, Gm6807, Fgf8, H1f11-ps, Neurl1a,
Rpl13a-ps1, ENSMUSG00000097636, Gm16299, Adra2a, Zdhhc6, Vti1a, Gm50100, Vwa2, Fhip2a, B230217O12Rik, ENSMUSG00000118178, Gfra1, Hspa12a, Mir3086, Vax1, Cdnf, Msantd7, Hspa14, ENSMUSG00000081889, Dhtkd1, Celf2, Pter, Mllt10, ENSMUSG00000086882, Commd3,
Etl4, Gm13375, Gm13377, Gad2, Gm13415, ENSMUSG00000088571, Ehmt1, Rnf208, Ndor1, Tmem203, Entpd2, Ptgds, Fcnaos, Tmem141, Camsap1, Ubac1, Gm25541, Gm13421, Ddx31, Gtf3c4, Gm13396, Prrt1b, Ier5l, Gm14487, Ass1,
Gm13611, Bbln, Naif1, Eeig1, ENSMUSG00000085397, Garnl3, Hspa5, ENSMUSG00000081421, Mrrf, Rbm18, ENSMUSG00000081496, ENSMUSG00000083815, Nr6a1, ENSMUSG00000081999, Acvr2a, ENSMUSG00000081272, Nr4a2, 5330411J11Rik, Rbms1, Tank, Dpp4, Gca, Galnt3, Gm21830, Mettl5,
Cybrd1, Scrn3, Cirsr, ENSMUSG00000065237, Hoxd13, Hoxd11, ENSMUSG00000052371, Hoxd3, Gm13652, Ift70a1, Rbm45, Gm13943, Gm13649, Itga4, Cerkl, Gm13674, ENSMUSG00000097187, Or5ak24, Or5m13b, Or8y2-ps1, C1qtnf4, Creb3l1, Large2, Frey1, Mir7222,
ENSMUSG00000086980, Syt13, Cd44, Cd59b, Qser1, Ccdc73, Pax6, Gm20638, Lgr4, Ccdc34, ENSMUSG00000105420, Aqr, ENSMUSG00000099470, Ccdc9b, Ppp1r14d, Ltk, ENSMUSG00000081056, Pla2g4f, Vps39, AV039307, Ttbk2, Tubgcp4, Zscan29, Serf2, Slc24a5,
Cops2, Trpm7, Polr1b, AI847159, ENSMUSG00000087528, Stk35, Oxt, Ddrgk1, Smox, 5330413P13Rik, Tmem230, Gpcpd1, Gm38455, Snrpb2, Rrbp1, Gm11687, Rbbp9, ENSMUSG00000001768, Nkx2-4, Nkx2-2, Pax1dt, Syndig1, ENSMUSG00000074737, Srxn1, Tcf15,
Defb28, Mcts2, ENSMUSG00000082283, Cdk5rap1, 1700003F12Rik, Norad, Gm14173, ENSMUSG00000076230, Dlgap4, Tgif2, Dsn1, ENSMUSG00000081740, Snhg11, Gm25187, Slc32a1, Gm14204, Gm14205, Gm14255, Gm11451, L3mbtl1, Mir7003, ENSMUSG00000099632, Kcns1, Sdc4, Dnttip1,
Wfdc3, Ctsa, Neurl2, Slc12a5, Gm14397, Ocstamp, Slc2a10, Gm11461, ENSMUSG00000085129, Prex1, Trp53rkb, Gm11470, Spata2, ENSMUSG00000085914, Gm20431, Peds1, Gm14321, ENSMUSG00000085369, Gm26489, ENSMUSG00000083793, ENSMUSG00000093160, Bmp7, Npepl1, ENSMUSG00000078872, Phactr3,
Mtg2, Hrh3, Rps21, Mir3091, Ogfr, Gm14342, Mir124a-3, ENSMUSG00000098051, Kcnq2, Samd10, 1700003N22Rik, Myef2l, Gm37421, Gm37197, Crh, ENSMUSG00000065361, ENSMUSG00000102505, Gm2979, Zmat3, Zfp639, Gnb4, Gm29135, Gm42693, Anxa5, 1810062G17Rik,
Mir7009, Fgf2, ENSMUSG00000054779, Gm5148, Mfsd8, Abhd18, Gm2011, Larp1b, Mgst2, Gm38034, Sohlh2, Mab21l1, Gm18660, Gm42511, Erich6, Siah2, 4930593A02Rik, Gm37404, Lekr1, ENSMUSG00000103620, Shox2, Rsrc1, Lxn, Ppm1l, ENSMUSG00000096400,
Ppid, Gask1b, Fbxw7, ENSMUSG00000089077, Gm27811, Prss48, Fcrl5, Hapln2, Scamp3, Efna3, Dcst1, Gm23723, Gm43712, S100a6, ENSMUSG00000062896, Cers2, ENSMUSG00000093424, Otud7b, Gm42743, H2bc18, Acp6, Mir7225, Gm12488, Tspan2, Tspan2os,
Dennd2c, Gm25199, Olfml3, Gm10964, Ptpn22, Kcna2, Gstm7, Psrc1, Gm12522, Gpsm2, Extl2, Slc30a7, Plppr4, ENSMUSG00000098097, Gm42926, A530020G20Rik, Gm9361, Gm43283, Ank2, Neurog2, Gm43697, Sec24b, Manba, Nfkb1, Slc39a8,
Gm43602, H2az1, 1110002E22Rik, Odf2l, Prkacb, Gm31739, ENSMUSG00000090114, ENSMUSG00000085996, Rab2a, Asph, ENSMUSG00000092724, Rps11-ps3, Gm11847, Gm11837, Tmem64, ENSMUSG00000084408, Gm24978, ENSMUSG00000086017, Mms22l, Mdn1, ENSMUSG00000081592, Ankrd6, Ube2j1, 4933421O10Rik, ENSMUSG00000083887,
Pnrc1, 4930509K18Rik, Dnaja1, Mir207, Bag1, Chmp5, Ubap2, ENSMUSG00000087623, Rusc2, Tpm2, Spag8, Gm22055, Gm12411, Aldh1b1, Tmod1, Coro2a, Col15a1, ENSMUSG00000087500, ENSMUSG00000081975, Slc44a1, Actl7b, Elp1, Abitram, Pakap, ENSMUSG00000092345,
Bspry, Pole3, 4933430I17Rik, Gm11209, Rgs3, Whrn, Trim32, Gm5287, Tyrp1, Gm11266, Gm12420, Haus6, Plin2, Focad, Ube2uos, Jak1, Mir101a, Sgip1, Gm12715, ENSMUSG00000093365, Scp2, Cc2d1b, Gm12743, Rab3b, Nrdc,
Eps15, Elavl4, Foxd2, ENSMUSG00000028698, Mast2, Prdx1, Rpl36-ps8, 1700012C08Rik, Tmem53, Armh1, 2610528J11Rik, Or10ak11, Gm12863, Ppcs, Zmynd12, Foxo6, ENSMUSG00000081423, Oxct2a, Akirin1, Mtf1, Rspo1, Gm32371, Grik3, ENSMUSG00000082062, Mnmip1,
Col8a2, Gm12939, Zmym6, Gjb3, Ak2, Zbtb8b, Tmem39b, Khdrbs1, Hcrtr1, Nkain1, Epb41, ENSMUSG00000084869, ENSMUSG00000064949, ENSMUSG00000080615, Atp5if1, Gm12999, Gm24762, Eya3, Gpr3, Dhdds, Pafah2, Ldlrap1, Asap3, Alpl, Otud3,
Htr6, Akr7a5, Slc66a1, Iffo2, Arhgef10l, ENSMUSG00000086159, Necap2, Dnajc16, Casp9, ENSMUSG00000081792, ENSMUSG00000028590, Smarca5-ps, ENSMUSG00000082195, Zfp988, Rps19-ps3, Mfn2, Fbxo6, Gm13064, Gm13070, Spsb1, ENSMUSG00000085787, Rere, Gm16079, Tnfrsf9, Per3,
Espn, Gpr153, Smim1, Tprg1l, Gabrd, 5830444B04Rik, Aurkaip1, Dvl1, AW011738, Plekhn1, Cdk6, ENSMUSG00000093279, ENSMUSG00000080875, Gm42675, Psmc2, Dnajc2, Orc5, 6030443J06Rik, ENSMUSG00000105156, ENSMUSG00000096832, Hycc1, Actr3b, ENSMUSG00000104651, Dpp6, Paxip1,
Nom1, Agbl5, Cad, Krtcap3, Slc4a1ap, Supt7l, Depdc5, Tnip2, Trmt44, Bloc1s4, Gm43701, Gm7854, Gm16015, Lap3, Gm43178, Stim2, Gm43002, Apbb2, Gabrg1, Corin, ENSMUSG00000105865, Zar1, Fryl, Rasl11b, Scfd2,
Cracd, Spink2, Gm19060, Igfbp7, Uba6, Gm7337, Mob1b, ENSMUSG00000106712, Shroom3, Antxr2, Prdm8, ENSMUSG00000067101, ENSMUSG00000105097, 9430085M18Rik, ENSMUSG00000092354, 1700016H13Rik, ENSMUSG00000105826, Gm43422, Ephx4, Gm42902, Btbd8, Gm26692, ENSMUSG00000105421, Ube2d2b, Evi5,
Chek2, Hscb, Gm42778, Miat, ENSMUSG00000099010, Tpst2, Gm43353, Mir7229, Acacb, Hnf1a, ENSMUSG00000086054, Gm13827, Rpl37rt, Acads, Rab35, 1110006O24Rik, Gm13842, Gm31314, ENSMUSG00000106991, Tbx5, Drc10, Tpcn1, Gm42657, Acad10, Brap,
Fam216a, Gpn3, Mlxip, Gm15747, Rilpl1, Gm43034, Tmed2, Gm43777, Ccdc92, Zfp664, Dhx37, Gm43752, Slc15a4, Gm43474, Mmp17, Gm6139, ENSMUSG00000086916, Gm42790, Kctd7, Gm10051, Ncf1, ENSMUSG00000072576, Wbscr25, Abhd11os, Trim50,
Orai2, 4933404O12Rik, Muc3a, Ephb4, Epo, Gnb2, ENSMUSG00000090873, ENSMUSG00000029720, Fbxo24, Lrch4, Nyap1, Mepce, Zfp113, A430033K04Rik, Sun1, C130050O18Rik, Zfand2a, Chst12, ENSMUSG00000105633, ENSMUSG00000105845, Gm43378, ENSMUSG00000090981, Ints15, Gm42501, Fam220a,
Smim10l3, Gm42503, Tecpr1, Gm43267, Bri3, Ptcd1, Cpsf4, Lnx2, Polr1d, Pan3, ENSMUSG00000106733, Hsph1, Fry, ENSMUSG00000107262, Vmn2r-ps26, Gng11, Gmfg-ps, 1700019G24Rik, ENSMUSG00000097900, Dlx6, Gm19272, Gm5300, Gm3148, Gm42852, Cped1,
Fam3c, Fezf1, Rbm28, ENSMUSG00000092956, ENSMUSG00000104796, Strip2, Rncr4, Ube2h, 1700095J07Rik, Tmem209, Ssmem1, Klf14, Gm14532, Gm13861, ENSMUSG00000060411, ENSMUSG00000107035, Gm23231, Zc3hav1l, Parp12, 4930599N23Rik, Dennd11, Arhgef5, Gm44731, Zfp786, Pals2,
ENSMUSG00000108145, ENSMUSG00000086427, ENSMUSG00000098484, Gm15573, Gm16499, Prr15, 9130019P16Rik, Pde1c, ENSMUSG00000071419, ENSMUSG00000082115, 2610300M13Rik, Mad2l1, Igkv2-137, ENSMUSG00000104931, Igkv15-97, ENSMUSG00000105646, Cd8a, Rmnd5a, Usp39, Sh2d6, Gm44475, ENSMUSG00000080824, Gm5576, Gm6312, Sema4f,
Tlx2, Mogs, Ankrd53, 1700124L16Rik, Gm7542, Snrpg, ENSMUSG00000101655, Pcbp1, Mxd1, Gm44417, Gm44418, Isy1, Hmces, Gm26636, ENSMUSG00000108181, Aldh1l1, ENSMUSG00000107397, Tmem43, Chchd4, Prickle2, Adamts9, 4930595L18Rik, ENSMUSG00000107514, Foxp1, ENSMUSG00000107496,
Gm16433, Grm7, Gm20387, Thumpd3, Gm43868, Setd5, Cpne9, Tada3, Arpc4, Prrt3, Atp2b2, Timp4, Mkrn2, Rpl32, Snora7a, Ift122, Or6d15, Rasgef1a, Bms1, Lrtm2, Fbxl14, Ccdc77, Cecr2, Tuba8, Iqsec3,
ENSMUSG00000108090, Rimklb, Gm10420, Foxj2, Gm26826, Gm43971, C1rb, Grcc10, Rnu7, Cdca3, Usp5, Pianp, ENSMUSG00000030337, Rad51ap1, Ferry3, Fgf6, Lrp6, 2810454H06Rik, Gm34391, ENSMUSG00000105415, Gm15706, ENSMUSG00000087277, Rassf8, Smco2, Gm15767,
ENSMUSG00000107526, Gm21814, Mir295, Mir294, Nlrp12, Ttyh1, Syt5, Brsk1, Kmt5c, Isoc2a, Zfp580, Gm44583, Zfp418, Zscan18, ENSMUSG00000109594, Chmp2a, Napa, Gm45409, Psg16, Gm19091, Ccdc61, Gm44698, Klc3, A930016O22Rik, Nkpd1,
Apoc1, Igsf23, Gm44651, Zfp112, B3gnt8, Cyp2s1, Gm46015, ENSMUSG00000076445, ENSMUSG00000090467, Itpkc, Gm44924, Zfp607a, Zfp974, 1700028B04Rik, ENSMUSG00000109017, Spred3, 2200002D01Rik, Sipa1l3, Gm44954, Zfp568, Cox7a1, Capns1, Alkbh6, Tyrobp, Hspb6,
Mir9769, Tmem147, Tmem147os, Ffar3, ENSMUSG00000097509, Gm28807, Gm44539, Gm44605, Josd2, Ptov1, Cpt1c, Slc6a21, Saal1, Spty2d1, Gm32031, Nav2, Svip, Tubgcp5, Gm45102, 4833412C05Rik, Gm28746, ENSMUSG00000108778, AU020206, Rlbp1, Gm44949,
Idh2, Fes, Furin, Blm, Ap3b2, Ramac, Efl1, Saxo2, Gm44917, 4933430H16Rik, ENSMUSG00000085080, ENSMUSG00000063902, Folh1, Nox4, ENSMUSG00000098066, ENSMUSG00000102555, Aqp11, Pak1, Tsku, Wnt11, Gm18959, Rab6a, Stard10, ENSMUSG00000073985, Inppl1,
Anapc15, Or51i2, Or52b2, Cckbr, Cavin3, Gm45667, Trim3, Gm9449, Tub, Lmo1, Stk33, 1700095J03Rik, ENSMUSG00000085049, Psma1, ENSMUSG00000108650, Smg1, 4930583K01Rik, Tmc5, Gpr139, Hs3st2, Atxn2l, ENSMUSG00000108357, Tlcd3b, Fimp1, Asphd1,
Orai3, Setd1a, Hsd3b7, Stx4a, Bckdk, Prss36, Tgfb1i1, Mir3103, Rgs10, Gm43580, Sec23ip, Gm44672, Pstk, Hmx2, Chst15, Gm10584, ENSMUSG00000110282, C230079O03Rik, Bnip3, Dpysl4, Lrrc27, Gm45328, Inpp5a, Eps8l2, Dusp8,
ENSMUSG00000109958, Tssc4, Tnfrsf23, ENSMUSG00000073778, Fgf3, ENSMUSG00000086805, Snapc2, ENSMUSG00000109448, Gm2734, Nalf1, ENSMUSG00000105098, Cars2, Gm29175, ENSMUSG00000086770, Mir9768, Cul4a, Pcid2, Gm26184, ENSMUSG00000081163, Defb3, Vdac3, Ank1, Plekha2, ENSMUSG00000109674, ENSMUSG00000109953,
Rnf122, Nrg1, Saraf, Dusp4, Gm34533, Gm16793, Prag1, ENSMUSG00000110116, ENSMUSG00000110321, Dlc1, ENSMUSG00000097491, Gm15634, Slc25a4, Cenpu, ENSMUSG00000074357, ENSMUSG00000110624, ENSMUSG00000109897, Galntl6, Gm5740, Nek1, ENSMUSG00000056943, Gm7432, Gm45418, Cpe, Trim60,
Trim61, Tktl2, Lzts1, Gm25661, Zfp964, Gmip, Lpar2, Nr2c2ap, ENSMUSG00000087408, Gdf15, Pde4c, Rab3a, Mir7240, Ocel1, Fcho1, Fam32a, Cherp, Gm45705, ENSMUSG00000110543, Ednra, 1700092C02Rik, Frem3, Gm5910, Dnajb1, Brme1,
Cc2d1a, Gm37352, Mri1, Cacna1a, ENSMUSG00000087685, Rtbdn, Tnpo2, Cnep1r1, Heatr3, ENSMUSG00000055968, Mir7071, Gm6658, ENSMUSG00000110216, Gm30606, Nup93, Nlrc5, Dok4, Drc7, Mmp15, Csnk2a2, Slc38a7, Got2, Tradd, Fbxl8, Elmo3,
Plekhg4, ENSMUSG00000110686, Ripor1, Mir7074, Dus2, Ddx28, ENSMUSG00000060019, Sntb2, ENSMUSG00000083734, Tmed6, Rps18-ps3, ENSMUSG00000110528, Ddx19a, ENSMUSG00000084808, Mlkl, Syce1l, Nudt7, Zdhhc7, A130014A01Rik, 6430548M08Rik, Gse1, Clmb, Cox4i1, Emc8, Gm27021,
Foxc2, Map1lc3b, Slc7a5, ENSMUSG00000074052, Piezo1, Cpne7, Fanca, Rhou, Fam89a, Kcnk1, Gm10718, Gria4, ENSMUSG00000110644, Panx1, Vstm5, ENSMUSG00000111823, Fat3, Gm24067, Gm23008, Ap1m2, Smarca4, Ldlr, ENSMUSG00000097155, Rgl3, Ecsit,
Ntm, Srpra, Foxred1, ENSMUSG00000077483, Robo3, Vsig2, Tbrg1, Mir100hg, Tbcel, D630033O11Rik, ENSMUSG00000111415, Gm10686, Slc37a4, ENSMUSG00000060380, Gm47204, Bcl9l, Gm30671, Cd3d, Fxyd6, Dscaml1, 4833428L15Rik, Cep164, Tagln, 4930448E22Rik, Cadm1,
Htr3b, Dlat, Fdxacb1, Cfap68, Sik2, Ddx10, Idh3a, Dnaja4, Fbxo22, Nrg4, Tmem266, Gm5917, Scamp5, Rpp25, Cox5a, Scamp2, Csk, Nptn, Gramd2a, Rplp1, ENSMUSG00000088986, ENSMUSG00000111232, Cln6, Skor1, 1700055C04Rik,
Gm47350, ENSMUSG00000095738, ENSMUSG00000095892, Clpx, Ankdd1a, Usp3, C2cd4b, Vps13c, Gm18745, Ccnb2, Nedd4, ENSMUSG00000098294, Prtg, ENSMUSG00000098589, Gm5745, Gm5366, Tmod2, Gm38254, Lrrc1, ENSMUSG00000099094, ENSMUSG00000065037, C920006O11Rik, Ddx43, ENSMUSG00000090724, ENSMUSG00000110856,
4930554C24Rik, Gm5619, Ripply2, Cep162, Mthfs, Tmed3, Rasgrf1, Adamts7, Gm19193, Gm38375, Gm8520, Spsb4, Slc25a36, ENSMUSG00000084911, Mras, Gm28586, n-R5s88, Slco2a1, Gm9451, Parp3, Rrp9, Rad54l2, Tmem115, Rassf1, Gm38150,
4921523L03Rik, ENSMUSG00000103658, Nicn1, 1700102P08Rik, Gm37475, Slc26a6, Tmem89, Trex1, ENSMUSG00000025646, Gm42494, Map4, Ngp, Nradd, Pth1r, Prss43, Rp31-ps19, 4930520O04Rik, ENSMUSG00000097821, D730003K21Rik, ENSMUSG00000111197, ENSMUSG00000111533, 1700048O20Rik, Gm49343, Topaz1, Pim2,
Dynlt3, AA414768, Dock11, Gm14542, Nkap, ENSMUSG00000064464, Sash3, Rbmx2, Stk26, Rps2-ps13, Mir351, Mir503hg, Pabir2, 1700013H16Rik, Snord61, Fgf13, ENSMUSG00000046993, Gm14687, Fmr1, ENSMUSG00000098736, Prrg3, Xlr3b, Mir7091, Lage3, ENSMUSG00000080254,
Gm15378, ENSMUSG00000081996, Dxz4, Pls3, Prkx, Actr3-ps, ENSMUSG00000080995, Maged1, Msn, Gm14808, Tex11, Gm14842, Magee1, Fgf16, Pgk1, Brwd3, 2810403D21Rik, Pabpc5, Cstf2, Rpl36a, Gprasp2, Arxes1, Bex4, Tceal9, Psmd10,
Atg4a, Acsl4, ENSMUSG00000080922, Tspyl2, ENSMUSG00000052157, Yy2, Mbtps2, Piga, Usp9y

Transcription factor: Yy1 (YY1 transcription factor)
